Gene set: mitotic cytokinesis
Species: Homo sapiens
Database: Harmonizome dataset GO Biological Process Annotations 2025
Description: A cell cycle process that results in the division of the cytoplasm of a cell after mitosis, resulting in the separation of the original cell into two daughter cells. (Gene Ontology, GO_0000281)
Link: http://amigo.geneontology.org/amigo/term/GO:0000281
Set type: biological process
Association: gene-biological process associations from curated gene annotations
Measurement: association by literature curation

Genes (63):
- SPTBN1 (spectrin beta, non-erythrocytic 1)
- INCENP (inner centromere protein)
- ANK3 (ankyrin 3)
- CUL7 (cullin 7)
- MITD1 (microtubule interacting and trafficking domain containing 1)
- TRIM36 (tripartite motif containing 36)
- PDCD6IP (programmed cell death 6 interacting protein)
- ESPL1 (extra spindle pole bodies like 1, separase)
- UNC119 (unc-119 lipid binding chaperone)
- EXOC8 (exocyst complex component 8)
- BIRC5 (baculoviral IAP repeat containing 5)
- SNX9 (sorting nexin 9)
- BBS4 (Bardet-Biedl syndrome 4)
- TTC19 (tetratricopeptide repeat domain 19)
- KIF20A (kinesin family member 20A)
- EXOC1 (exocyst complex component 1)
- EXOC6 (exocyst complex component 6)
- CKAP2 (cytoskeleton associated protein 2)
- ROCK2 (Rho associated coiled-coil containing protein kinase 2)
- MYH10 (myosin heavy chain 10)
- DHDDS (dehydrodolichyl diphosphate synthase subunit)
- PLK1 (polo like kinase 1)
- CNTROB (centrobin, centriole duplication and spindle assembly protein)
- CEP55 (centrosomal protein 55)
- CENPA (centromere protein A)
- ANLN (anillin, actin binding protein)
- ZNF365 (zinc finger protein 365)
- PROC (protein C, inactivator of coagulation factors Va and VIIIa)
- RHOB (ras homolog family member B)
- NUSAP1 (nucleolar and spindle associated protein 1)
- CDCA8 (cell division cycle associated 8)
- EXOC2 (exocyst complex component 2)
- KLHDC8B (kelch domain containing 8B)
- EXOC7 (exocyst complex component 7)
- AURKB (aurora kinase B)
- MYH14 (myosin heavy chain 14)
- JTB (jumping translocation breakpoint)
- KIF23 (kinesin family member 23)
- EXOC6B (exocyst complex component 6B)
- SEPTIN6 (septin 6)
- RAB35 (RAB35, member RAS oncogene family)
- EFHC1 (EF-hand domain containing 1)
- ROCK1 (Rho associated coiled-coil containing protein kinase 1)
- VPS72 (vacuolar protein sorting 72 homolog)
- EXOC3 (exocyst complex component 3)
- KIF4A (kinesin family member 4A)
- SON (SON DNA and RNA binding protein)
- SNX18 (sorting nexin 18)
- RACGAP1 (Rac GTPase activating protein 1)
- ARL3 (ARF like GTPase 3)
- SPAST (spastin)
- ECT2 (epithelial cell transforming 2)
- RTKN (rhotekin)
- CHMP4B (charged multivesicular body protein 4B)
- SNX33 (sorting nexin 33)
- SYNGAP1 (synaptic Ras GTPase activating protein 1)
- EXOC5 (exocyst complex component 5)
- RHOC (ras homolog family member C)
- STAMBP (STAM binding protein)
- STMN1 (stathmin 1)
- KIF4B (kinesin family member 4B)
- EXOC4 (exocyst complex component 4)
- USP8 (ubiquitin specific peptidase 8)
